Disease: Vesicoureteral Reflux 2
Species: Rattus norvegicus
Database: Rat Genome Database disease ontology annotations
Identifier: DOID:9003734
Synonyms: ROBO2-RELATED CONDITION; VUR2
Parent terms: is a vesicoureteral reflux
Evidence codes: ISO sequence orthology

Genes annotated directly (1):
- Robo2 (roundabout guidance receptor 2): ISO from CTD; ISO from OMIM; ISO from ClinVar PMID:17357069
